Organism: Dictyostelium discoideum
Source: Gene Ontology annotations
Aspect: biological process
Evidence codes: IBA biological aspect of ancestor

Genes annotated directly: involved in, IBA (11):
- DDB_G0291580 (hypothetical protein)
- DDB_G0291616 (hypothetical protein)
- DDB_G0293440 (hypothetical protein)
- dmtA (O-methyltransferase family 2 protein)
- omt10 (O-methyltransferase family 2 protein)
- omt11 (O-methyltransferase family 2 protein)
- omt12 (O-methyltransferase family 2 protein)
- omt2 (O-methyltransferase family 2 protein)
- omt4 (O-methyltransferase family 2 protein)
- omt7 (O-methyltransferase family 2 protein)
- omt9 (O-methyltransferase family 2 protein)

Further genes annotated to more specific terms (47):
- DDB_G0267872 (NOL1/NOP2/Sun family protein)
- DDB_G0268718 (hypothetical protein)
- DDB_G0269348 (hypothetical protein)
- DDB_G0269676 (hypothetical protein)
- DDB_G0269722 (hypothetical protein)
- DDB_G0270580 (UPF0558 protein)
- DDB_G0271370 (hypothetical protein)
- DDB_G0273027 (hypothetical protein)
- DDB_G0273135 (hypothetical protein)
- DDB_G0273417 (hypothetical protein)
- DDB_G0273547 (hypothetical protein)
- DDB_G0273625 (hypothetical protein)
- DDB_G0274073 (hypothetical protein)
- DDB_G0275399 (hypothetical protein)
- DDB_G0275919 (hypothetical protein)
- DDB_G0277479 (hypothetical protein)
- DDB_G0278479 (hypothetical protein)
- DDB_G0279755 (OB fold-containing protein, nucleic acid binding)
- DDB_G0282549 (hypothetical protein)
- DDB_G0283949 (hypothetical protein)
- DDB_G0284343 (hypothetical protein)
- DDB_G0285499 (hypothetical protein)
- DDB_G0286199 (hypothetical protein)
- DDB_G0288255 (hypothetical protein)
- DDB_G0288547 (hypothetical protein)
- DDB_G0288673 (hypothetical protein)
- DDB_G0290553 (NOL1/NOP2/Sun family protein)
- DDB_G0291740 (hypothetical protein)
- DDB_G0292448 (hypothetical protein)
- DDB_G0293380 (hypothetical protein)
- DDB_G0293682 (hypothetical protein)
- DDB_G0295715 (NOL1/NOP2/Sun family protein)
- DG2033 (tRNA/rRNA methyltransferase SpoU family protein)
- dimt1l (dimethyladenosine transferase)
- dnmA (DNA -methyltransferase)
- emg1 (hypothetical protein)
- fbl (rRNA 2'-O-methyltransferase)
- fsjA (rRNA -methyltransferase)
- fsjB (rRNA methyltransferase)
- fsjC (rRNA methyltransferase)
- gtpbp3 (GTP-binding protein 3)
- mettl1 (tRNA -methyltransferase)
- nol1 (NOL1/NOP2/Sun family protein)
- trmt5 (tRNA -methyltransferase)
- trmt6 (tRNA (adenine-N(1)-)-methyltransferase non-catalytic subunit)
- trmt61 (tRNA (adenine-N(1)-)-methyltransferase catalytic subunit)
- wdr4 (WD40 repeat-containing protein)

GO term: methylation
The process in which a methyl group is covalently attached to a molecule.
Identifier: GO:0032259
Parent terms: is a metabolic process
Child terms with annotated genes: macromolecule methylation (47)
